Set: GOBP_REGULATION_OF_PHOSPHATASE_ACTIVITY
Species: Mus musculus
Database: MSigDB 2026.2.Mm, GO biological process
Description: regulation of phosphatase activity
Exact source: GO:0010921

Members (19):
Ppp1r42 Tmem132c Tmem225 Uri1 Ppp1r17 Itga2 Bmp2 Ccdc159 Chp1 Smad3 Arpp19 Cdk5rap3 Mtmr9 Chp2 Bag4 Rgn Rpl5 Mast3 Epm2a
